Organism: Homo sapiens
Source: Alliance of Genome Resources disease annotations
Evidence codes: IAGP association of genotype and phenotype

Associated genes (1):
- ALG2 (ALG2 alpha-1,3/1,6-mannosyltransferase): implicated, IAGP

Disease: congenital disorder of glycosylation Ii
A congenital disorder of glycosylation I that is characterized by iris coloboma, cataract, infantile spasms, developmental delay and abnormal coagulation factors and has material basis in compound heterozygous mutation in the ALG2 gene on chromosome 9q22.
Identifier: DOID:0080561
Synonyms: ALG2-CONGENITAL DISORDER OF GLYCOSYLATION; CDG1I; CDG Ii; CDGIi; congenital disorder of glycosylation 1i; congenital disorder of glycosylation type 1I
Parent terms: is a congenital disorder of glycosylation type I; is a autosomal recessive disease
